# SNU719

Organism: Homo sapiens
Source: Harmonizome dataset CCLE Cell Line Gene Mutation Profiles
Set type: cell line
Association: gene-cell line associations by mutation of gene in cell line
Measurement: gene mutation by hybrid capture sequencing

cell line derived from stomach (Cancer Cell Line Encyclopedia)

Genes (187):
AAK1, ACACB, ADAM28, ADAMTSL3, ADGRG4, ADHFE1, AFDN, AKAP6, AKAP9, ALS2, ARFGEF1, ARHGEF10, ATF1, ATP8B1, ATR, AURKC, BIRC6, BLM, BMP4, CACNB2, CARD11, CBL, CCR4, CD40, CDH2,
CDK10, CDK11B, CDKL4, CEP43, CHIC2, CHRNA5, CIT, CLTCL1, CNTN5, CNTN6, COL14A1, COL18A1, COL1A1, COL3A1, CREB3L2, CSMD3, CTBP2, CTLA4, CTNNA2, CTNNB1, CTSV, CYLD, CYP1B1, DACH1, DDR2,
DGKB, DNAH8, DVL1, EIF2AK3, EP300, EPHA6, EPHA8, EPHB1, EPS15, ERCC4, ETV1, FANCD2, FANCM, FGFR1, FLI1, FN1, FOXO3, FSTL3, GAS7, GRIA3, GRK1, GUCY2C, HDAC2, HIF1A, HNF1A,
HNRNPA2B1, ILK, INHBA, ITGA10, ITGA5, ITPR2, KMT2A, KMT2C, LAMA1, LATS2, LGR5, LMO2, LRP1B, LRP2, MAF, MAML3, MAP2K1, MAP3K1, MAP3K14, MAP3K19, MAPK6, MAPKBP1, MAST4, MCL1, MCM4,
MECOM, MET, MGA, MITF, MMP1, MRE11, MSH3, MSH6, MUSK, MYH10, MYLK, MYO18B, MYO3A, MYT1, NCAM1, NCOA1, NFKBIA, NIPBL, NLRP3, NPM1, NPR1, NPRL2, NR1H2, NR3C1, NRAS,
NTSR1, OMG, PAK1, PALB2, PAX3, PAXIP1, PBX1, PDGFRA, PDGFRB, PDK2, PIK3C2A, PIK3C2B, PIK3C2G, PIK3CA, PIP4K2A, PKHD1, PLAG1, PPARD, PRKCZ, PRKDC, PTPN11, PTPRD, RB1, RBL2, RECQL4,
RHOA, ROBO2, ROR1, RPS6KA3, RPS6KA5, RPTOR, SACS, SCD, SCYL3, SGK1, SGK2, SIK2, SKIL, SMO, SRPK1, STK31, TEC, TFE3, TLR3, TMEM123, TMPRSS2, TOP2A, TPR, TRIO, TRPM7,
TRPM8, TRPS1, TTBK2, TTK, TTN, ULK2, UNC79, VEGFC, VRK3, WHR1, WNK3, ZNF423
